# TG(20:2n6/22:0/22:4(7Z,10Z,13Z,16Z))

Organism: Homo sapiens
Source: Harmonizome dataset HMDB Metabolites of Enzymes
Set type: metabolite
Association: protein-metabolite associations by manual literature curation
Measurement: association by literature curation

Genes (34):
- CD36 (CD36 molecule (CD36 blood group))
- MOGAT1 (monoacylglycerol O-acyltransferase 1)
- PNLIP (pancreatic lipase)
- APOA5 (apolipoprotein A5)
- LIPC (lipase C, hepatic type)
- LIPG (lipase G, endothelial type)
- CEL (carboxyl ester lipase)
- PNPLA3 (patatin like domain 3, 1-acylglycerol-3-phosphate O-acyltransferase)
- DGAT1 (diacylglycerol O-acyltransferase 1)
- MOGAT3 (monoacylglycerol O-acyltransferase 3)
- LPL (lipoprotein lipase)
- PLB1 (phospholipase B1)
- CES1 (carboxylesterase 1)
- CPT1A (carnitine palmitoyltransferase 1A)
- LIPA (lipase A, lysosomal acid type)
- SLC27A1 (solute carrier family 27 member 1)
- MTTP (microsomal triglyceride transfer protein)
- APOA1 (apolipoprotein A1)
- APOB (apolipoprotein B)
- APOE (apolipoprotein E)
- CPT2 (carnitine palmitoyltransferase 2)
- PNPLA4 (patatin like domain 4, phospholipase and triacylglycerol lipase)
- MOGAT2 (monoacylglycerol O-acyltransferase 2)
- CETP (cholesteryl ester transfer protein)
- CPT1B (carnitine palmitoyltransferase 1B)
- P4HB (prolyl 4-hydroxylase subunit beta)
- DGAT2 (diacylglycerol O-acyltransferase 2)
- PNLIPRP1 (pancreatic lipase related protein 1)
- LIPF (lipase F, gastric type)
- LIPE (lipase E, hormone sensitive type)
- APOA4 (apolipoprotein A4)
- APOC3 (apolipoprotein C3)
- PNLIPRP2 (pancreatic lipase related protein 2 (gene/pseudogene))
- MGLL (monoglyceride lipase)

Link: http://www.hmdb.ca/metabolites/HMDB53333
